Compound: JATRORRHIZINE
Species: Homo sapiens
Database: Probes & Drugs

Targets (12):
- POLB (DNA polymerase beta): biochemical pActivity 4.4
- RAD52 (RAD52 DNA repair protein): biochemical pActivity 4.82
- LMNA (lamin A/C): biochemical pActivity 4.95
- KDM1A (lysine demethylase 1A): biochemical pActivity 5.81
- KDM4E (lysine demethylase 4E): biochemical pActivity 4.9
- MAPT (microtubule associated protein tau): biochemical pActivity 4.8
- RORC (RAR related orphan receptor C): biochemical pActivity 4.45
- CYP3A4 (cytochrome P450 family 3 subfamily A member 4): biochemical pActivity 5.68
- FBXO3 (F-box protein 3): biochemical pActivity 4.7
- GAA (alpha glucosidase): biochemical pActivity 5.15
- TRPC5 (transient receptor potential cation channel subfamily C member 5): biochemical pActivity 5.66
- XK (X-linked Kx blood group antigen, Kell and VPS13A binding protein): biochemical pActivity 4.15
